microRNA set: APOB
Species: Homo sapiens
Database: miEAA, NPInter mature

microRNAs (7):
- hsa-miR-3148
- hsa-miR-186-3p
- hsa-miR-3167
- hsa-miR-561-3p
- hsa-miR-488-3p
- hsa-miR-664a-3p
- hsa-miR-876-3p
